rough endoplasmic reticulum membrane
Caenorhabditis elegans, Gene Ontology annotations

The lipid bilayer surrounding the rough endoplasmic reticulum.

Identifier: GO:0030867
Synonyms: RER membrane; rough ER membrane
Parent terms: is a endoplasmic reticulum membrane; is a bounding membrane of organelle; part of rough endoplasmic reticulum
Child terms with annotated genes: signal recognition particle receptor complex (1); endoplasmic reticulum Sec complex (1); translocon complex (3); cytoplasmic side of rough endoplasmic reticulum membrane (3)
Aspect: cellular component
Evidence codes: EXP inferred from experiment; IBA biological aspect of ancestor; IEA electronic annotation

Genes annotated directly (3):
- ccdc-47 (PAT complex subunit CCDC47): located in, IEA
- pifk-1B (Phosphatidylinositol 4-kinase beta): located in, IEA
- maco-1 (Macoilin): is active in, IBA | located in, EXP PMID:21437263; EXP PMID:21589894; IEA

Further genes annotated to more specific terms (8):
rps-26, sec-61.B, sec-61.A, F38A1.8, sec-61.G, dnj-29, rps-28, rpl-27
